# nucleotide biosynthetic process

Organism: Nakaseomyces glabratus CBS 138
Source: Gene Ontology annotations
Aspect: biological process
Evidence codes: IEA electronic annotation

The chemical reactions and pathways resulting in the formation of nucleotides, any nucleoside that is esterified with (ortho)phosphate or an oligophosphate at any hydroxyl group on the glycose moiety; may be mono-, di- or triphosphate; this definition includes cyclic-nucleotides (nucleoside cyclic phosphates).

Genes annotated directly: acts upstream of or within, IEA (4):
- CAGL0D00550g
- CAGL0K02541g
- PRS2 (ribose phosphate diphosphokinase subunit PRS2)
- PRS5 (ribose phosphate diphosphokinase subunit PRS5)

Further genes annotated to more specific terms (29):
ADE2, APT1, ATP16, ATP2, ATP6, ATP8, ATP9, CAGL0A03366g, CAGL0B00638g, CAGL0B02794g, CAGL0D03168g, CAGL0D03432g, CAGL0G07425g, CAGL0H02893g, CAGL0H07887g, CAGL0I04444g, CAGL0J03146g, CAGL0K04499g, CAGL0K05027g, CAGL0K10780g, CAGL0L02805g, CAGL0L09581g, CAGL0L09867g, CAGL0M00484g, CAGL0M12881g,
CAGL0M13277g, FMNAT, URA3, URA7

Identifier: GO:0009165
Synonyms: nucleotide anabolism; nucleotide biosynthesis; nucleotide formation; nucleotide synthesis
Parent terms: is a nucleotide metabolic process; is a nucleoside phosphate biosynthetic process
Child terms with annotated genes: purine nucleotide biosynthetic process (21); pyrimidine nucleotide biosynthetic process (8); cyclic nucleotide biosynthetic process (1); ribonucleotide biosynthetic process (20); 2'-deoxyribonucleotide biosynthetic process (3); pyridine nucleotide biosynthetic process (2); nucleotide salvage (4); flavin adenine dinucleotide biosynthetic process (1)
